Organism: Homo sapiens
Source: Harmonizome dataset HMDB Metabolites of Enzymes
Set type: metabolite
Association: protein-metabolite associations by manual literature curation
Measurement: association by literature curation

Genes (16):
- GCK (glucokinase)
- HK1 (hexokinase 1)
- HK2 (hexokinase 2)
- HK3 (hexokinase 3)
- HKDC1 (hexokinase domain containing 1)
- IGF2R (insulin like growth factor 2 receptor)
- KIF13A (kinesin family member 13A)
- M6PR (mannose-6-phosphate receptor, cation dependent)
- MPI (mannose phosphate isomerase)
- PACS1 (phosphofurin acidic cluster sorting protein 1)
- PGM2 (phosphoglucomutase 2)
- PLIN3 (perilipin 3)
- PMM1 (phosphomannomutase 1)
- PMM2 (phosphomannomutase 2)
- SORT1 (sortilin 1)
- WIPI1 (WD repeat domain, phosphoinositide interacting 1)

Gene set: Mannose 6-phosphate
Link: http://www.hmdb.ca/metabolites/HMDB01078
